Gene list: hsa-miR-3689c
Species: Homo sapiens
Database: Harmonizome dataset TargetScan Predicted Conserved microRNA Targets
Link: http://www.targetscan.org/cgi-bin/targetscan/vert_70/targetscan.cgi?mirg=hsa-miR-3689c
Set type: microRNA
Association: target gene-microRNA associations predicted using conserved miRNA seed sequences
Measurement: association by computational motif search

Genes (249):
GDI1, PLEC, IQGAP1, RALB, MIP, LHX4, CORO2B, TMEM63C, KDM4E, FLT1, LORICRIN, CAPN6, SYN2, APOC3, HRH2, NASP, FIZ1, PRMT6, KCNK16, ATP1B4, TYRO3, HPCAL4, TMEM101, SAMD4A, CYFIP2,
VAMP1, CPSF7, NCKAP1L, PPP1R9A, COL11A2, FNIP1, NPAS3, ATXN1L, LINC02898, ARID2, CIC, ZRANB1, ADAMTSL1, PRRT2, PODXL, PCBP2, ZNF740, KCNIP1, NIPBL, ABHD4, ZNF384, SETD7, ATP7B, KHDRBS1, RUNDC1,
TMED10, ELK1, SMAD3, CHTF8, CALCR, NDST1, ZNF358, SMG6, TBXA2R, SLC36A3, ZHX3, GPD1, MTFP1, GNA12, ZNF385A, ZCCHC17, DERL1, LHB, FNDC5, UNC5C, ZCCHC8, RASSF8, CCDC178, FBRS, HMGCLL1,
NAV1, GPX3, ZNF554, GALE, TRIB1, SSH2, NPTX1, GFRA2, MYH14, ZNF282, NCOA5, MSN, CBX5, SLC2A4, TDRKH, ATOSB, FXR2, PTPN3, PAPOLG, MBD6, GPR39, MARCKSL1, RNPEPL1, FAM117A, ZNF654,
DAPK2, CELSR2, THRA, PBX2, CORO1C, ANKRD52, STX5, RASGRF1, FPGS, USP31, NLGN3, MAP3K14, LRP4, UBAP2, FURIN, KALRN, KLHL17, AAK1, AKAP6, AHDC1, FIMP1, CACFD1, YPEL2, SCN4B, BARX2,
PRKACA, MBOAT2, FHDC1, MYD88, TSHZ3, EIF4EBP2, EML6, CHD2, CTNND1, CORO2A, ATP6V1C1, LRRC59, RAB5B, ST3GAL4, LZTS3, MAPRE2, RELT, COL1A1, NTN1, WASF2, EEIG1, ZCCHC24, ZKSCAN2, DLG2, CNNM1,
SLC17A7, TNKS, BTBD9, TSPAN18, NMNAT2, SF3B3, PADI2, FAM117B, TSPAN33, PIP4K2C, SCARF2, SPRN, RAB15, ZC3H12B, PARVA, DIS3, ZNF512B, LDLRAP1, NALF2, CHRM1, KCNC4, SYT6, SLC35A2, ABHD2, TINAGL1,
TNS2, PCNX3, PACS1, LRRC20, SYNGR1, ADCY6, TNS1, CTDSPL, ZNF76, ERF, BCAT2, MMP19, MCHR1, EHD3, FA2H, CASP2, LINC03040, NRF1, FBXO10, LRRC8E, UBN2, TADA2B, KIF17, GPR83, PDXP,
BAZ2A, PIP4K2B, MARVELD1, VAMP2, DAGLA, FZD4, HNRNPU, EMX1, CXCR5, ATP6V1C2, ZNF710, ATF7, HEPACAM, SPRY4, POPDC1, PTPRT, LDLRAD3, TENM4, TTBK1, LMX1B, ADCY1, KCND1, PSD4, C19orf47, CNOT6L,
SYNJ2BP, RALGPS1, KLF13, HOXB8, ARHGEF4, SLC12A4, KAZN, DDX6, CALN1, INTS6, RLIM, IGFBP5, RNF222, GPR173, ATG12, TANC2, ZNF618, CRY2, GDF11, FMN1, ZNF609, SDC3, SYT2, SH3TC2
